Organism: Rattus norvegicus
Source: Gene Ontology annotations
Aspect: biological process
Evidence codes: ISO sequence orthology

Genes annotated directly (2):
- C3 (complement C3): acts upstream of or within, ISO
- Rab27a (RAB27A, member RAS oncogene family): involved in, ISO

GO term: complement-dependent cytotoxicity
Cell killing caused by the membrane attack complex formed following complement activation.
Identifier: GO:0097278
Parent terms: is a cell killing
